Compound: PMID10395480C6
Species: Homo sapiens
Database: Probes & Drugs

Targets (4):
- LAP3 (leucine aminopeptidase 3): biochemical pActivity 5.11
- PEPD (peptidase D): biochemical pActivity 6.18
- XPNPEP1 (X-prolyl aminopeptidase 1): biochemical pActivity 5.3
- XPNPEP2 (X-prolyl aminopeptidase 2): inhibitor; biochemical pActivity 6.64
